Organism: Homo sapiens
Source: Harmonizome dataset GeneRIF Biological Term Annotations
Set type: biological term
Association: gene-biological term associations from literature-supported statements describing functions of genes
Measurement: association by literature curation

Genes (314):
S100A1, CSPP1, CD163, BTRC, PKHD1, MAD1L1, ASPM, DYNC1LI2, MIR205, MCPH1, IFIT2, MYL2, CEP192, ANAPC1, SPAG5, CCNA2, APP, CHFR, UBE2S, PRKCI, FXYD5, TPX2, ARR3, TGFBI, EPB41,
AUNIP, GEM, MAP4, CUEDC2, MARK2, TPPP, BUB1, EIF2AK2, TACC2, AURKA, TP53, TOP3A, HMMR, NQO1, SEPTIN12, NUP107, KIFC1, SIRT3, DYNC1H1, KIF2B, USP39, SSRP1, MISP, SHCBP1L, PCNT,
EGFR, PRC1, VASP, MME, RAE1, CD34, CENPI, CDKN1B, CDCA4, TNKS, TTK, BRCA1, TTN, NUDC, APC, CDK11A, SGO1, NEDD1, ILK, NSUN2, HRAS, SUMO1, STIM1, MIR200A, NUMA1,
DPYSL3, ZWINT, MAPRE1, BIRC5, FLCN, MAD2L1, KIF2C, KIF23, CDH1, TUBGCP5, ERCC3, CUL1, NEK9, SKA2, PRKN, RCC1, GNAI1, KIF1C, ACTR1B, PTP4A1, PARD3, CEP57, FAM110A, MGRN1, BUB1B,
RASSF7, NCAM1, RAN, MIR200C, ECT2, PLK1, PROX1, HAUS8, CKS1B, MAPRE2, NUP160, LIMK2, PAFAH1B1, HIP1R, RIC8A, AURKB, CNTROB, PARD6B, MAP1S, TRIOBP, GAK, NF2, INCENP, IK, AURKC,
WDR62, CENPT, PTGS2, TUBG1, ERCC6L, KIT, ANAPC10, ANO1, PIN1, ARHGDIB, MOB1A, NGFR, KIF15, DCLRE1B, GSK3B, XPO1, LMNB2, NEK7, KIF14, CDC25C, CDC27, RB1, KIF2A, NF1, SEPTIN7,
PRPF4, KIF18B, RASSF1, CDC6, NDE1, NEK2, CENPA, TWIST1, ARRB2, PLK2, GNAI3, RRS1, KRT7, DLGAP5, CDC14B, MAD2L1BP, KRT4, HAUS6, MMP9, MYCN, ABL1, IDH1, POLR3B, GEMIN2, SNAI1,
AFAP1L1, RHOA, FYN, GORASP1, TERT, FAM110B, DCX, KIF22, KATNAL1, NUSAP1, CD99, PIK3CB, HNF1B, KNSTRN, KNL1, HNRNPU, CSNK1D, STIL, LRRCC1, TAOK1, DYNC1LI1, EIF3E, BRAF, CD44, CDCA5,
KIF9, CPAP, NUCLEOLIN, SNAI2, CENPE, EFHC1, CDC42, TPR, TPP2, NUP153, EWSR1, CHEK1, HAUS1, CDK1, CLIP1, PIK3CA, RAPGEF3, TBCD, LLGL2, TUBA1B, FMN2, CEP170, SPIN1, TTC1, MAPK14,
CDK2, SKP1, SYMPK, SRC, KIF11, PLK3, RACGAP1, GPSM2, CEP70, CDC20, KIF4A, CYLD, NDEL1, TP73, PPP6C, STMN1, SLK, PRKAA1, RPS6KA3, ITGB1, CKAP5, CDKN2A, ANAPC15, NUP62, KPNB1,
FBXO5, S100A6, KIF18A, DCTN1, NCOA2, RBM14, CDK5RAP2, PTMA, PAK4, BECN1, CCNB1, NTF3, PDPN, TBCB, SUPT20H, LIMK1, TROAP, MIR200B, MDC1, NRAS, ATM, PGRMC1, SKA3, MAP3K11, PIAS4,
SPINK7, SBDS, LMNB1, CLASP1, RPS3, FLI1, FRY, SMC1A, DYNLL1, PSIP1, MYOD1, HASPIN, NPM1, CDH2, PEBP1, INO80, SKA1, PARP3, UBE2C, CTNNB1, SPARC, IDH2, BUB3, MAP9, TACC3,
CLTC, PTTG1, CIT, WT1, PGR, CKAP2L, PDGFRA, PSRC1, NDC80, EPN1, SIRT1, TMEM201, CDC23, TP63

Gene set: spindle
The array of microtubules and associated molecules that forms between opposite poles of a eukaryotic cell during mitosis or meiosis and serves to move the duplicated chromosomes apart. (Gene Ontology, GO_0005819)
